Organism: Mus musculus
Source: Gene Ontology annotations
Aspect: molecular function
Evidence codes: IBA biological aspect of ancestor; IDA direct assay; IEA electronic annotation; IMP mutant phenotype; ISO sequence orthology

Genes annotated directly (5):
- Sstr1: enables, IDA PMID:7929134; IMP PMID:7929134; IEA; IBA; 2 more
- Sstr3: enables, IEA
- Sstr5: enables, IEA; IBA; ISO
- Sstr4: enables, IEA; IBA; ISO
- Sstr2: enables, IDA PMID:1346068; IDA PMID:7929134; IMP PMID:7929134; IEA; 2 more

GO term: somatostatin receptor activity
Combining with somatostatin to initiate a change in cell activity. Somatostatin is a peptide hormone that regulates the endocrine system by signaling via G protein-coupled somatostatin receptors. Somatostatin has two active forms produced by proteolytic cleavage: a 14 amino acid peptide (SST-14) and a 28 amino acid peptide (SST-28).
Identifier: GO:0004994
Synonyms: GHIH receptor activity; growth hormone-inhibiting hormone receptor activity; somatotrophin release inhibiting factor receptor activity; SRIF receptor activity; SST receptor activity
Parent terms: is a neuropeptide receptor activity
